Organism: Homo sapiens
Source: miEAA, miRPathDB GO Biological process mature

microRNAs (7):
- hsa-miR-149-5p
- hsa-miR-154-5p
- hsa-miR-200a-3p
- hsa-miR-206
- hsa-miR-219a-5p
- hsa-miR-452-5p
- hsa-miR-5701

microRNA set: anterior/posterior axis specification
